Organism: Mus musculus
Source: miEAA, GO Annotations indirect mature

microRNAs (47):
- mmu-miR-105
- mmu-miR-10a-5p
- mmu-miR-10b-5p
- mmu-miR-124-3p
- mmu-miR-129-5p
- mmu-miR-133a-3p
- mmu-miR-140-5p
- mmu-miR-149-5p
- mmu-miR-150-5p
- mmu-miR-1894-3p
- mmu-miR-1955-5p
- mmu-miR-1971
- mmu-miR-1981-5p
- mmu-miR-1a-3p
- mmu-miR-206-3p
- mmu-miR-207
- mmu-miR-21a-5p
- mmu-miR-290a-5p
- mmu-miR-291a-3p
- mmu-miR-292a-5p
- mmu-miR-294-3p
- mmu-miR-295-3p
- mmu-miR-29a-3p
- mmu-miR-29b-3p
- mmu-miR-29c-3p
- mmu-miR-301b-3p
- mmu-miR-302a-3p
- mmu-miR-302b-3p
- mmu-miR-302d-3p
- mmu-miR-3090-3p
- mmu-miR-3097-3p
- mmu-miR-30e-5p
- mmu-miR-3110-5p
- mmu-miR-329-3p
- mmu-miR-330-5p
- mmu-miR-339-5p
- mmu-miR-340-5p
- mmu-miR-34c-5p
- mmu-miR-362-3p
- mmu-miR-374b-5p
- mmu-miR-425-5p
- mmu-miR-466g
- mmu-miR-504-5p
- mmu-miR-5125
- mmu-miR-5127
- mmu-miR-717
- mmu-miR-883b-5p

microRNA set: positive regulation of intracellular protein transport (GO:0090316)
